Organism: Mus musculus
Source: Alliance of Genome Resources curated wild-type expression
Aspect: anatomical structure
Further genes annotated only to more specific terms: 1871

Genes expressed here (11):
- Bmp4 (bone morphogenetic protein 4): (TS20, knock-in reporter) PMID:16517216
- Aldh1a1 (aldehyde dehydrogenase family 1, subfamily A1): (TS15, immunohistochemistry) PMID:10570467; (TS17, immunohistochemistry) PMID:10570467
- Slc46a2 (solute carrier family 46, member 2): (TS18, knock-in reporter) PMID:18684012
- Foxn1 (forkhead box N1): (TS19, RNA in situ) PMID:31243087; (TS20, RNA in situ) PMID:19135046; 1 more
- F8 (coagulation factor VIII): (TS18, immunohistochemistry) PMID:7621877
- Foxa1 (forkhead box A1): (TS19, RNA in situ) PMID:8187630
- Arid5b (AT-rich interaction domain 5B): (TS17, RNA in situ) PMID:11404092; (TS16, RNA in situ) PMID:11404092
- Pth (parathyroid hormone): (TS20, RNA in situ) PMID:17382312; (TS20, immunohistochemistry) PMID:17382312
- Kit (Kit proto-oncogene receptor tyrosine kinase): (TS18, immunohistochemistry) PMID:1280559
- Gcm2 (glial cells missing homolog 2): (TS20, RNA in situ) PMID:17382312
- Tlx1 (T cell leukemia, homeobox 1): (TS21, RT-PCR) PMID:8559142

Structure: foregut gland
Identifier: EMAPA:16557
Parent terms: is a gut gland; part of foregut
Child terms with annotated genes: thyroid gland (1874)
